Organism: Mus musculus
Source: MSigDB 2026.2.Mm, GO biological process

Members (14):
Miox, Nudt4, Tkfc, Pten, Gpd2, Synj2, Gk, Nudt10, Gk2, Ntsr1, Sord, Nudt11, Nudt3, Gk5

Gene set: GOBP_POLYOL_CATABOLIC_PROCESS
polyol catabolic process
Exact source: GO:0046174
